# MSANTD1 (Myb/SANT DNA binding domain containing 1)

Organism: Homo sapiens
Source: ChEA3 tissue library, lung
Content: genes co-expressed with the factor in samples of this tissue

Co-expressed genes (300):
SCN11A, COL9A1, ABHD1, BEND6, POLN, FAM74A4, ZNF716, HINFP, RP11-1016B18.1, OPRD1, TRIM73, UBXN2A, DLEU1, PDE6B, LHFPL5, CATSPER2, SFXN2, RP11-848P1.9, ETFBKMT, SLC22A20P, ZNF234, RP11-15J10.8, MTO1, SLC25A30, TAS2R4,
RIMS2, LRRD1, ZNF829, IL12RB1, SLC2A5, ATP1A4, RNFT2, ZNF37A, HDIP1, SGSM1, CA5A, MTFMT, TAF1L, YBX1P2, NOS2P3, PPP5D1P, LRRC74B, KCNG4, ACTBP6, NANOG, SIGLEC11, MCF2L2, ZNF788P, DNAJB7, ZNF843,
BSND, ZNF674, HECW1, HNRNPA3P4, PRDM7, ZC3H12D, GREB1, SMIM12, RP11-176H8.1, TUBBP1, RP11-84O12.2, NUCKS1P1, ZNF445, RPL37P2, ZNF385C, RP3-455J7.3, ZNF169, RP4-654H19.2, RP11-749H20.3, RP11-551L14.4, DNAJC1, REX1BD, ZNF726, RPS7P14, CYP27C1,
RP3-406A7.3, PLEKHD1, ZNF595, PRXL2C, TMEM213, LPAL2, SLC15A1, RP11-613F7.1, TYRO3, SERPINA10, C17orf75, ZNF345, LPO, ZFP14, RGMA, SLC24A2, C2orf81, EFCAB6, KIAA2012, PDE6A, RP11-169L17.3, ATG10, RP11-113C12.2, CLLU1, MYT1L,
SPRYD4, DFFA, ARPC3P1, HNRNPA3P12, COL20A1, PNLIPRP1, SLC35D4, CACNG8, NACAD, GDPD1, ASB18, METTL8, RP11-112N23.1, SIGLEC8, ZNF382, CYP4F8, LRRC37A9P, HAMP, NIBAN3, FAM221A, DTWD2, ZNF506, DISP2, TPH2, NPFFR1,
DMAC2L, TRPV3, RP11-307A17.2, KIR3DX1, CATSPERG, ZNF233, CHST12, PCDHA9, NLRP12, KCNA7, FAAP24, YWHAQP5, AC110615.1, VWA5B1, RPS20P22, FRMD1, TPRXL, KCNV1, LRRC2, CSTL1, TSLIG3C, TMEM192, MYO15A, CTD-2554C21.2, ASPA,
ARSG, TRPM1, RP1-274L7.4, ZNF713, RPS6KA5, RP11-548H18.2, PLA2G4C, HERC2P5, AC110926.4, VWC2, SLC13A5, HERC2P8, RPL7P13, RAD51D, GFOD2, RP11-597D13.7, BEAN1, SEPTIN14, CYSLTR1, NIM1K, CARNS1, IGHVII-30-43, ZNF404, CHST6, XKR4,
ZIM3, BPHL, TMEM145, ACSM2B, TPGS1, SPATA33, FRRS1L, TCF23, ABRAXAS1, AC105339.1, COA8, ZNF425, MROH7, CIMIP5, TMEM78, ADAMTS7P4, SEC14L6, CSMD3, ZNF765, EFCAB11, AC008072.1, MYLK3, MRLN, CREB3L1, CFAP107,
ORC6, ZNF383, ZSCAN5A, PCDH11Y, SNRNP35, CYB5R5, FAM227A, CTD-2521M24.4, TBCK, INPP5B, AL136097.1, ZNF519, LYRM4, RP3-499B10.3, GRIN3B, RILPL1, ABHD12B, MPP4, SLC2A14, SLITRK5, CDH18, RP11-124D2.7, RP5-1000K24.2, MGAT4C, GABPB2,
DUSP19, ZNF568, ZNF419, GRAMD4P3, BDH1, NOS1, ZKSCAN3, LLNLF-191E4.2, KCNB1, METTL2B, A1BG, SLC35E1, LINC02210, AC006509.4, AP000797.2, XPNPEP3, PSMD7P1, RPL5P20, XXYAC-YR12DB5.1, RP11-368M16.6, OR13I1P, RPL23P4, GYG2P1, MYOM3, TMEM266,
AC000095.12, SCART1, PMCHL1, KCNJ14, CRIP2, SACK1F, RP11-192H23.4, C12orf76, MED17, PDZD7, GSTO2, INO80C, VDAC1P8, ZNF99, SYT5, LPA, NKAP, MMS22L, LRCH3, LDHAL6CP, KIF6, TAF8, C12orf60, LETM2, EYS,
ZNF7, ZNF850, CA5B, C15orf40, RASGRP3, DFFB, C4orf36, GUSBP3, ZNF556, RBM28, ZNF793, RHBDL2, SHC4, CCDC122, LIPG, RP11-153M7.3, AP006285.1, AP006285.2, CFAP92, FAM47E, ZNF665, SLC35E3, GALR1, KCNK10, ZNF549
